microRNA set: Amotl1
Species: Mus musculus
Database: miEAA, miRTarBase mature

microRNAs (5):
mmu-miR-1197-3p mmu-miR-3093-5p mmu-miR-329-3p mmu-miR-362-3p mmu-miR-124-3p
